# apical cell fate commitment

Organism: Arabidopsis thaliana
Source: Gene Ontology annotations
Aspect: biological process
Evidence codes: IMP mutant phenotype

The process in which the developmental fate of a cell becomes restricted such that it will develop into an apical cell. The apical cell is the upper cell formed after the first division of the zygote.

Genes annotated directly (1):
- WOX2 (WUSCHEL related homeobox 2): acts upstream of or within, IMP PMID:14711878

Identifier: GO:0010654
Parent terms: is a developmental process involved in reproduction; is a cell fate commitment; part of embryo development ending in seed dormancy
